Organism: Caenorhabditis elegans
Source: Alliance of Genome Resources disease annotations
Evidence codes: IEA electronic annotation

Associated genes (2):
- unc-22 (Twitchin;non-specific serine/threonine protein kinase): implicated via orthology, IEA based on TTN (Hsa), Ttn (Mmu)
- igdb-2 (Ig-like and fibronectin type-III domain-containing protein 2): implicated via orthology, IEA based on TTN (Hsa)

Disease: tibial muscular dystrophy
A distal myopathy that is characterized by autosomal dominant inheritance of late-onset muscular dystrophy beginning in the anterior compartment of the legs that has material basis in heterozygous mutation in the gene encoding the giant skeletal muscle protein titin (TTN) on chromosome 2q31.
Identifier: DOID:0111078
Synonyms: distal titinopathy; Finnish Markesbery muscular dystrophy; Finnish tibial muscular dystrophy; tardive tibial muscular dystrophy; tibial muscular dystrophies; TMD
Parent terms: is a autosomal dominant disease; is a distal myopathy
